# Granuloma Annulare

Organism: Homo sapiens
Source: DisGeNET, all sources
Class: Disease or Syndrome

Score below 0.1, mostly text-mined (12):
- TNF (tumor necrosis factor)
- CD68 (CD68 molecule)
- BRAF (B-Raf proto-oncogene, serine/threonine kinase)
- GLI1 (GLI family zinc finger 1)
- CXCR3 (C-X-C motif chemokine receptor 3)
- TNC (tenascin C)
- IL1B (interleukin 1 beta)
- MMP12 (matrix metallopeptidase 12)
- SOAT1 (sterol O-acyltransferase 1)
- STAT1 (signal transducer and activator of transcription 1)
- STAT3 (signal transducer and activator of transcription 3)
- CD163 (CD163 molecule)

UMLS: C0085074
